Organism: Homo sapiens
Source: Enrichr library BioPlex 2017
Set type: proteins that physically interact with the named protein or belong to its complex
Resource: http://bioplex.hms.harvard.edu/

Genes (23):
ART3, PLAUR, LYZL1, SUSD4, SCGB1D4, NAAA, DEFA1, LACRT, PTCH1, PRSS37, TMEM25, ISLR, SLAMF1, SCGB1D1, PRG3, SCGB2A2, SIAE, PON2, INSL5, TAFAZZIN, DPEP2, PTPRK, LMAN2L

Set: ARSK
